GO term: negative regulation of UDP-N-acetylglucosamine biosynthetic process
Species: Danio rerio
Database: Gene Ontology annotations
Description: Any process that stops, prevents or reduces the frequency, rate or extent of the UDP-N-acetylglucosamine biosynthetic process.
Identifier: GO:0106279
Parent terms: is a negative regulation of biosynthetic process; is a negative regulation of phosphorus metabolic process; is a negative regulation of nucleobase-containing compound metabolic process; is a negative regulation of small molecule metabolic process; is a regulation of UDP-N-acetylglucosamine biosynthetic process
Regulates: negatively regulates UDP-N-acetylglucosamine biosynthetic process
Aspect: biological process
Evidence codes: IEA electronic annotation

Genes annotated directly (1):
- amdhd2 (amidohydrolase domain containing 2): involved in, IEA
